positive T cell selection
Mus musculus, Gene Ontology annotations

The process of sparing immature T cells which react with self-MHC protein complexes with low affinity levels from apoptotic death.

Identifier: GO:0043368
Synonyms: positive T lymphocyte selection; positive T-cell selection; positive T-lymphocyte selection
Parent terms: is a T cell selection
Child terms with annotated genes: CD4-positive or CD8-positive, alpha-beta T cell lineage commitment (21); positive thymic T cell selection (15)
Aspect: biological process
Evidence codes: IMP mutant phenotype

Genes annotated directly (3):
- Themis (thymocyte selection associated): involved in, IMP PMID:19597497; IMP PMID:19597498; IMP PMID:19597499; IMP PMID:19805304
- Braf (B-Raf proto-oncogene, serine/threonine kinase): acts upstream of or within, IMP PMID:23334952
- Bcl11b (B cell leukemia/lymphoma 11B): acts upstream of or within, IMP PMID:17998389

Further genes annotated to more specific terms (34):
- Cyld (CYLD lysine 63 deubiquitinase)
- Zap70 (zeta-chain (TCR) associated protein kinase)
- Cd74 (CD74 antigen (invariant polypeptide of major histocompatibility complex, class II antigen-associated))
- Il6ra (interleukin 6 receptor, alpha)
- Ptprc (protein tyrosine phosphatase receptor type C)
- Spn (sialophorin)
- Dock2 (dedicator of cyto-kinesis 2)
- Skint1 (selection and upkeep of intraepithelial T cells 1)
- Bcl2 (B cell leukemia/lymphoma 2)
- Stk11 (serine/threonine kinase 11)
- Slamf6 (SLAM family member 6)
- Otud5 (OTU domain containing 5)
- Itpkb (inositol 1,4,5-trisphosphate 3-kinase B)
- Cd3d (CD3 antigen, delta polypeptide)
- Nfatc3 (nuclear factor of activated T cells, cytoplasmic, calcineurin dependent 3)
- Ly9 (lymphocyte antigen 9)
- Ctsl (cathepsin L)
- Tbx21 (T-box 21)
- Tox (thymocyte selection-associated high mobility group box)
- Stat3 (signal transducer and activator of transcription 3)
- Foxp3 (forkhead box P3)
- Cd3e (CD3 antigen, epsilon polypeptide)
- Tgfb1 (transforming growth factor, beta 1)
- Il6 (interleukin 6)
- Shh (sonic hedgehog signaling molecule)
- H2-DMa (histocompatibility 2, class II, locus DMa)
- Batf (basic leucine zipper transcription factor, ATF-like)
- Mtor (mechanistic target of rapamycin kinase)
- Srf (serum response factor)
- Il4 (interleukin 4)
- Cd3g (CD3 antigen, gamma polypeptide)
- Cd1d1 (CD1d1 antigen)
- Stat6 (signal transducer and activator of transcription 6)
- Irf4 (interferon regulatory factor 4)
